# osteogenesis imperfecta type 14

Organism: Xenopus laevis
Source: Alliance of Genome Resources disease annotations
Evidence codes: IEA electronic annotation

An osteogenesis imperfecta that has material basis in mutation in the TMEM38B gene on chromosome 9q31.

Associated genes (2):
- tmem38b.L (transmembrane protein 38B L homeolog): implicated via orthology, IEA based on TMEM38B (Hsa)
- tmem38b.S (transmembrane protein 38B S homeolog): implicated via orthology, IEA based on TMEM38B (Hsa)

Identifier: DOID:0110343
Synonyms: OI14; OI, type XIV; osteogenesis imperfecta type XIV; TMEM38B-RELATED CONDITION
Parent terms: is a monogenic disease; is a osteogenesis imperfecta
